Gene set: GOMF_PROTEIN_COMPLEX_SCAFFOLD_ACTIVITY
Species: Homo sapiens
Database: MSigDB 2026.2.Hs, GO molecular function
Description: protein complex scaffold activity
Exact source: GO:0140378

Members (24):
- CCDC6 (coiled-coil domain containing 6)
- CHIC2 (cysteine rich hydrophobic domain 2)
- KSR1 (kinase suppressor of ras 1)
- MAP2K1 (mitogen-activated protein kinase kinase 1)
- CUL4B (cullin 4B)
- CUL5 (cullin 5)
- MAPK8IP2 (mitogen-activated protein kinase 8 interacting protein 2)
- SKP1 (S-phase kinase associated protein 1)
- MAP2K2 (mitogen-activated protein kinase kinase 2)
- SPAG9 (sperm associated antigen 9)
- CUL9 (cullin 9)
- DDB1 (damage specific DNA binding protein 1)
- CUL3 (cullin 3)
- AKAP13 (A-kinase anchoring protein 13)
- CUL4A (cullin 4A)
- MAPK8IP3 (mitogen-activated protein kinase 8 interacting protein 3)
- CUL1 (cullin 1)
- CUL2 (cullin 2)
- IQGAP1 (IQ motif containing GTPase activating protein 1)
- KSR2 (kinase suppressor of ras 2)
- DUSP19 (dual specificity phosphatase 19)
- SH3RF1 (SH3 domain containing ring finger 1)
- CUL7 (cullin 7)
- MAPK8IP1 (mitogen-activated protein kinase 8 interacting protein 1)
